Gene set: CHST7
Species: Homo sapiens
Database: Harmonizome dataset Pathway Commons Protein-Protein Interactions
Description: carbohydrate (N-acetylglucosamine 6-O) sulfotransferase 7. This gene is a member of the Gal/GalNAc/GlcNAc (galactose/N-acetylgalactosamine/N-acetylglucosamine) 6-O-sulfotransferase (GST) family. Members of this family encode enzymes that catalyze the specific addition of sulfate groups to distinct hydroxyl and amino groups of carbohydrates. The encoded protein catalyzes the sulfation of 6-hydroxyl group of GalNAc in chondroitin. [provided by RefSeq, Aug 2013] (NCBI Entrez Gene Database, 56548)
Link: http://www.ncbi.nlm.nih.gov/gene/56548
Set type: interacting protein
Association: protein-protein associations from low-throughput or high-throughput protein-protein interaction data
Measurement: association by data aggregation

Genes (9):
VCAN BCAN CSPG4 BGN UBC CSPG5 MYC DCN NCAN
